VEGFB (Homo sapiens): relations recorded in curated interaction databases

VEGFB interacts with ADAM21 (IntAct/BioGRID) [PMID 28514442, 33961781]; ADRB2 (BioGRID) [PMID 24561123]; ALOXE3 (BioGRID) [PMID 26186194]; COL6A1 (BioGRID) [PMID 33961781]; COL6A2 (BioGRID) [PMID 26186194, 33961781]; DGCR2 (BioGRID) [PMID 33961781]; EFNA2 (BioGRID) [PMID 33961781]; FAT1 (BioGRID) [PMID 26186194]; FLT1 (BioGRID/HPRD) [PMID 9751730, 10409677]; HAL (IntAct/BioGRID) [PMID 26186194, 28514442, 33961781]; KCTD10 (BioGRID) [PMID 33961781]; KLHL12 (IntAct/BioGRID) [PMID 25416956, 32296183]; KREMEN2 (BioGRID) [PMID 33961781]; LAMB2 (BioGRID) [PMID 33961781]; LRFN3 (BioGRID) [PMID 26186194]; LRFN4 (BioGRID) [PMID 33961781]; LY86 (BioGRID) [PMID 33961781]; NPC1 (BioGRID) [PMID 33961781]; NRP1 (BioGRID/HPRD) [PMID 10409677]; NUDT16L1 (IntAct/BioGRID) [PMID 26186194, 28514442, 33961781]; PDE4A (BioGRID) [PMID 33961781]; PGAM2 (BioGRID) [PMID 33961781]; PPM1M (BioGRID) [PMID 33961781]; SEL1L3 (BioGRID) [PMID 33961781]; ST14 (BioGRID) [PMID 33961781].
VEGFB interacts with TNXB (HPRD) [PMID 11122379]; TRIM68 (IntAct/BioGRID) [PMID 26186194, 28514442, 33961781]; VEGFA (IntAct/BioGRID/HPRD) [PMID 8702615, 25241761, 26186194, 28514442, 33961781]; VWDE (BioGRID) [PMID 33961781]; ZNG1C (BioGRID) [PMID 33961781].